Organism: Mus musculus
Source: Enrichr library ESCAPE (part 1 of 2)
Set type: gene sets from embryonic stem cell studies: binding targets, perturbation responses, interactions and screen hits
Resource: http://www.maayanlab.net/ESCAPE/

Up-regulated or higher (1933):
1110036E04Rik, 1110038F14Rik, 1500009L16Rik, 1600010M07Rik, 1700001F09Rik, 1700001O22Rik, 1700014B07Rik, 1700016D02Rik, 1700017G19Rik, 1700021A07Rik, 1700024G13Rik, 1700025G04Rik, 1700027A07Rik, 1700028I16Rik, 1700034H15Rik, 1700038P13Rik, 1700049E17Rik1, 1700057H21Rik, 1700060C20Rik, 1700066B17Rik, 1700095B10Rik, 1700110I01Rik, 1700111E14Rik, 1810007D17Rik, 2010110K18Rik,
2210016H18Rik, 2210416O15Rik, 2210419D22Rik, 2310065F04Rik, 2410004I01Rik, 2410152P15Rik, 2500004C02Rik, 2610300M13Rik, 2700033N17Rik, 2810032G03Rik, 2810040C05Rik, 2810455D13Rik, 2810455O05Rik, 2810488O17Rik, 2900005J15Rik, 2900009J20Rik, 3110005L24Rik, 3732407C23Rik, 3830432H09Rik, 3830612M24, 4632427E13Rik, 4732423E21Rik, 4833419E13Rik, 4833419F23Rik, 4833432E10Rik,
4833438C02Rik, 4921531C22Rik, 4930412F09Rik, 4930428D20Rik, 4930432N10Rik, 4930439D14Rik, 4930455B14Rik, 4930471E15Rik, 4930484I04Rik, 4930503E14Rik, 4930506C21Rik, 4930519G04Rik, 4930522L14Rik, 4930555G01Rik, 4930556M19Rik, 4930573C15Rik, 4930590L20Rik, 4930594M22Rik, 4930597A21Rik, 4930597O21Rik, 4931430N09Rik, 4931431C16Rik, 4932439E07Rik, 4933408N05Rik, 5033430I15Rik,
5430440L12Rik, 5730416O20RIK, 5730424H11Rik, 5730510P18Rik, 5830433I10Rik, 6030438J01, 6030487A22Rik, 6430571L13Rik, 6530437J22Rik, 7530416G11Rik, 8430425A16Rik, 9030203C11Rik, 9030420N05Rik, 9030613N10Rik, 9030625G05Rik, 9130002K18Rik, 9130007G19Rik, 9130209A04Rik, 9130230L23Rik, 9130230N09Rik, 9230110I02Rik, 9330159N05Rik, 9330161L09Rik, 9330199F22Rik, 9430019C24Rik,
9430027B09Rik, 9430047G12Rik, 9430079G20Rik, 9430096G21Rik, 9430098F02Rik, 9530039L23Rik, 9630013K17Rik, 9630015K15Rik, 9630017O17, 9630045H20Rik, 9830163H01Rik, a, A130004G07RIK, A130038J17Rik, A130086G11Rik, A230048O21Rik, A230087F16Rik, A2m, A330017A19Rik, A330023F24Rik, A330048O09Rik, A330049N07Rik, A430042E23Rik, A530017D24Rik, A630012P03Rik,
A630031M04Rik, A630072L19Rik, A630081D01Rik, A730056A06Rik, A730061H03Rik, A730094L24Rik, A830008E24Rik, A830058I18Rik, A930007I19Rik, Aadat, Abcb11, Abcd3, Abcg4, Abhd15, Abhd16a, Abhd2, Ablim1, Ackr3, Ackr4, Acot1, Acot2, Acp3, Acp7, Acsbg1, Actn1,
Acvr1b, Acvr2a, Acyp2, Ada, Adam11, Adam1a, Adam23, Adam29, Adam9, Adamts15, Adamts7, Adamts9, Adamtsl1, Adcy10, Add3, Adgrg2, Adgrg6, Adgrv1, Adh1, Adm, Adrb1, Aebp2, Aff1, Aff4, Ago4,
Agpat4, Agtr1a, Ahsg, Ahsp, AI132487, AI593442, AI606181, AI987944, Ak3, Ak8, Akap11, Akap13, Akap17b, Akr1b7, Aldh1a2, Aldh1a3, Aldh1b1, Aldh5a1, Aldoc, Alg13, Alk, Alkal1, Alox12e, Alpk3, Alpl,
Amhr2, Amot, Amotl1, Anapc2, Ank3, Ankrd23, Ankrd28, Ankrd37, Anp32a, Anxa11, Anxa7, Ap3m2, Apba2, Apba3, Apbb1ip, Apcdd1, Aph1b, Apln, Apol6, Aqp11, Aqp7, Aqp9, Arfgef3, Arhgap17, Arhgap21,
Arhgap29, Arhgap31, Arhgap33, Arhgap33os, Arhgef10, Arhgef2, Arhgef26, Arhgef28, Arid3b, Arid5a, Arid5b, Ark2c, Arl6ip6, Armc10, Armc9, Armcx4, Armh1, Armh4, Arpc2, Arsb, Arsi, Asap2, Asic2, Asns, Atf5,
Atg16l2, Atg4c, Atosb, Atp12a, Atp5pd, Atp6v1c2, Atp7b, Atxn1, AU015836, AU022855, AV226208, AW011956, AY358078, B020011L13Rik, B230303O12Rik, B230317F23Rik, B230323A14Rik, B230325K18Rik, B230362B09Rik, B3galnt1, B3glct, B430209F14Rik, B4galt4, Baalc, Bach2,
Bag2, Baiap2l1, Baiap2l2, Baz1a, BB166591, BC005764, BC017647, BC024659, BC028528, BC034090, BC037703, BC039966, BC043934, BC049702, BC049762, BC051142, BC052040, BC068157, Bcas3, Bcl6, Bcl7c, Bend7, Bhmt, Bhmt2, Bicra,
Bmal1, Bmf, Bmi1, Bmp4, Bmp6, Bmp7, Boc, Boll, Brpf3, Brwd1, Btbd17, Btg1, Btg1c, Btla, Btn1a1, Btnl1, Btrc, C030016D13Rik, C030018P15Rik, C030027H14Rik, C130021I20Rik, C130023O10Rik, C130040J23Rik, C130081A10Rik, C130089K02Rik,
C130098C10Rik, C1galt1, C1galt1c1, C1ql3, C1qtnf1, C1s1, C230013L11Rik, C230024C17Rik, C230096C10RIK, C330002G04Rik, C630050I24Rik, C730014E05Rik, C78692, C87129, Ca12, Ca13, Ca15, Ca8, Cachd1, Cacna2d3, Cage1, Cald1, Calm3, Camk2d, Camk2n1,
Cap2, Casd1, Cask, Casq2, Casz1, Cav2, Cbfa2t3, Cbln1, Ccdc122, Ccdc148, Ccdc172, Ccdc24, Ccdc39, Ccdc43, Ccdc68, Ccdc82, Ccl17, Ccna1, Ccng1, Ccng2, Ccnt2, Ccsap, Cd109, Cd2, Cd200r2,
Cd24a, Cd276, Cd34, Cd40, Cd46, Cd59a, Cdan1, Cdc25b, Cdc42ep4, Cdh11, Cdh2, Cdh3, Cdk14, Cdk19, Cdk6, Cdkl3, Cdr2l, Cdx2, Ceacam1, Ceacam2, Cebpd, Cemip2, Cep112, Cep85l, Cers6,
Cfap20dc, Cfap45, Ch25h, Chad, Chd3, Chd7, Chm, Chmp4b, Chn2, Chpt1, Chrna1, Chrnb1, Chst10, Cic, Cidea, Cited4, Clasp1, Clasp2, Cldn10, Cldn20, Cldn3, Cldn5, Clec16a, Clec4g, Clic1,
Clic3, Clic6, Cln5, Clstn2, Cmip, Cmklr1, Cmtm7, Cmya5, Cnih4, Cnksr3, Cnn3, Cnnm1, Cnnm4, Cnpy1, Cnst, Cntln, Col11a1, Col20a1, Col4a5, Col4a6, Col5a2, Commd3, Cotl1, Cpeb4, Cplx2,
Cplx3, Cpne2, Cpne8, Cpvl, Crabp1, Crabp2, Cracdl, Cramp1, Crb3, Creb3l2, Crem, Crnde, Crtac1, Crygb, Cryge, Crygf, Crym, Cryz, Csnk2a2, Csrp3, Cst9, Cstdc1, Ctc1, Gip, Ctif,
Ctnnal1, Ctnnd1, Cts6, Ctsh, Cttnbp2, Ctxn3, Cuedc1, Cux2, Cxcl1, Cxcl12, Cxcl14, Cxcl17, Cxcl3, Cxcl5, Cxcr4, Cyld, Cym, Cpn1, Cyp1a2, Cyp1b1, Cyp26a1, Cyp26b1, Cyp2d26, Cyp39a1, D030029J20Rik,
D130076A03Rik, D130079A08Rik, D230017M19Rik, D430019H16Rik, D430040D24Rik, D630036G22Rik, D630039A03Rik, D6Ertd160e, D830030K20Rik, D8Ertd294e, D930007N19Rik, D930032P07Rik, Dact1, Dapp1, Dbndd2, Dcaf10, Dclk3, Dcun1d3, Ddah1, Ddah2, Ddhd1, Ddi2, Decr1, Dedd2, Defb15,
Dennd1a, Dennd1c, Dennd3, Dep1, Dexi, Dgki, Dgkk, Cit, Diaph2, Dicer1, Dip2a, Dkk3, Dleu2, Dlg5, Dll1, Dlx1as, Dmgdh, Dmrt3, Dmrta2, Dmxl2, Dnaaf9, Dnah1, Dnah11, Dnah17, Dnah2,
Dnah2os, Dnah8, Dnaja4, Dnajc6, Dner, Dnmt3a, Doc2a, Dock10, Dock5, Dock8, Dpy19l1, Dpys, Dpysl2, Drp2, Dpysl3, Dpysl5, Dram2, Drc3, Drc8, Dscam, Dsg2, Dtx3l, Dusp14, Dusp26, Dusp6, Dynlt2b,
E030047P09Rik, E130006D01Rik, E130006N16RIK, E130102H24Rik, E230006M18Rik, E230012P03, E330013P08Rik, Ebf2, Eci3, Eeig1, Efcab11, Efcab14, Efemp2, Efhc1, Efnb3, EG665946, EG666692, EG666699, Egln1, Egr1, Eif2ak4, Eif2c5l, Eif4e2, Eif4g3, Elapor2,
Elmo2, Elmod2, Elovl2, Elovl7, Elp4, Eml1, Eml6, Emx1, Emx2, En1, Enpp4, Enpp5, ENSMUSG00000068790, Entpd2, Entrep3, Eogt, Ep300, Epb41, Epb41l4b, Epc2, Epha1, Epha4, Epha7, Ephb6, Erbin,
Erich3, Esr1, Esrrg, Etl4, Exoc1, Exph5, Eya4, F730043M19Rik, Fabp1, Fabp3, Fabp7, Fam117a, Fam135b, Fam13a, Fam13c, Fam163a, Fam169b, Fam170b, Fam171a1, Fam171b, Fam177a, Fam219aos, Fam221a, Fam241b, Fam53b,
Fancg, Fas, Fblim1, Fbp1, Fbrsl1, Fbxl17, Fbxl20, Fbxl8, Fbxo10, Fbxo31, Fbxo32, Fbxo4, Fbxw17, Fem1c, Fetub, Fgd3, Fgd4, Fgf10, Fgf22, Fgfbp1, Fgfr1, Fgfr2, Fgg, Fgl1, Fgl2,
Fhdc1, Fhip2a, Fhl1, Fhod1, Fibin, Firre, Fkbp14, Fkbp15, Flt1, Flvcr2, Fmn2, Fmo1, Fn3k, Fnd3c2, Fndc1, Fndc3b, Fndc3c1, Foxa3, Foxc1, Foxd1, Foxd4, Frat1, Frem2, Frmd4b, Frmd5,
Frmd6, Frrs1l, Fscn3, Fsd1l, Fsip1, Fstl1, FUT10, Fyttd1, Fzd1, Fzd7, G430049J08Rik, Gabra2, Gabrd, Gabrg1, Gad1, Gadd45a, Galnt1, Galnt18, Galnt5, Galnt9, Garin5b, Gas2, Gata6, Gatd3a, Gbp5,
Gbp8, Gch1, Gcm2, Gdap1, Gdf9, Gfi1b, Gfod1, Gfra1, Gfra3, Ggt7, Ggta1, Gja4, Gjd3, Gla, Glb1l2, Gli3, Glis3, Glod5, Glra2, Glrx, Gltpd2, Gm10128, GM1026, Gm10336, Gm10488,
Gm11837, Gm12070, Gm12680, Gm12866, Gm14015, GM1713, GM1726, GM220, Gm266, Gm3716, Gm38414, Gm4425, Gm5069, Gm5105, Gm5115, Gm5190, Gm5458, Gm5577, Gm5600, Gm5622, Gm5785, Gm6194, Gm6632, Gm6999, Gm7160,
Gm7247, Gm725, Gm7710, Gm7929, Gm807, Gm8149, Gm8229, Gm8850, Gm94, Gm9895, Gm9975, Gmds, Gmnn, Gna14, Gnao1, Gnas, Gnat1, Gnb4, Gpam, Gpc3, Gpc4, Gpr137b-ps, Gpr142, Gpr162, Gpr84,
Gprasp3, Gprc5a, Gprc5b, Gprc5c, Gpsm2, Gpx2, Gria3, Grid1, Grid2, Grik3, Grin3a, Grk3, Grm6, Grsf1, Gsdma, Gsdma2, Gsk3b, Gsta4, Gstm1, Gstm3, Gstm6, Gucy1a1, Gyg1, Gys2, Gzmg,
H1f0, H2az2, H60c, Hacl1, Hadh, Hapln3, Hbb-bh1, Hdac4, Hdhd3, Heatr6, Hebp2, Heg1, Hexb, Hey2, Hgd, Hhat, Hhex, Hid1, Hip1r, Hipk2, Hivep3, Hmgb3, Hmgn5, Cpd, Hoxa1,
Hoxa10, Hoxa11os, Hoxa4, Hoxa5, Hoxa7, Hoxaas2, Hoxc4, Hrct1, Hs3st3a1, Hs3st3b1, Hs6st1, Hsd11b1, Hsd17b3, Hsf2, Hsh2d, Hspb8, I830134H01Rik, Icam4, Icam5, Ict1os, Id4, Idh1, Ifit1, Ifit1bl2, Ifit2,
Ifnar1, Ifnar2, Ifngr2, Ift70a1, Igf1r, Igf2bp2, Igfbp2, Igfbp5, Igfbpl1, Igh-V3660, Igsf10, Igsf11, Igsf3, Iigp1, Ikzf4, Il10rb, Il1rap, Il1rl2, Il20ra, Il4i1, Ildr1, Ildr2, Inha, Inhbe, Ins1,
Insl6, Insm1, Insr, Insyn2a, Ints6l, Iqgap2, Irak4, Irf6, Irs1, Irx2, Irx4, Isl1, Isl2, Ism1, Itga1, Itm2a, Itpr1, Itsn2, Izumo2, Jag1, Jak2, Jakmip2, Jam3, Jazf1, Jrkl,
Kalrn, Kank1, Kansl1l, Katnip, Kazald1, Kazn, Kcnab3, Kcng3, Kcnh3, Kcnk6, Kcnq4, Kctd12b, Kctd18, Kctd19, Kctd2, Kdr, Khdrbs1, Khdrbs3, Khsrp, Kif13a, Kif17, Mpp1, Kif5a, Kifc2, Kifc3,
Kirrel1, Kit, Klhl2, Klhl21, Klhl29, Klhl32, Kmt2e, Kpna7, Krcc1, Krt12, Krt35, Ky, L1Md-Tf30, Lacc1, Lama1, Lamb3, Lamc2, Lap3, Laptm4b, Laptm5, Large2, Lats2, Lck, Lclat1, Lcn8,
Lcp2, Ldaf1, Ldhal6b, Letm2, Letmd1, Lgals12, Lgr4, Lhfpl1, Lhx5, Lif, Lilrb4a, Lima1, Limch1, Lin54, Lipa, Lipe, Liph, Lix1, Lix1l, Lman1l, Lmbr1, Lmbrd1, Lmcd1, Lmo1, Lmo4,
Lnx1, LOC100045026, LOC14210, LOC380994, LOC432961, LOC433082, LOC545261, LOC548103, LOC631151, LOC640739, LOC665635, LOC674794, Lonrf1, Lpar6, Lpin1, Lrig1, Lrig3, Lrp4, Lrp6, Lrrc15, Lrrc31, Lrrc46, Lrrc56, Lrrc8e, Lrrc9,
Lrrfip1, Lrrn1, Lrrn2, Lt1, Lurap1l, Ly6e, Ly6g6d, Ly6g6e, Ly6g6f, Ly75, Lypd6, Lyrm1, Fez1, Mab21l1, Macroh2a2, Macroh2a3, Mad2l1, Maf, Magee1, Malt1, Maml1, Maml3, Man2a1, Man2c1os, Mansc4,
Map3k8, Map4k3, Gckr, Map9, Mapkapk2, Mapre2, Marcks, Marcksl1, Mast4, Matcap1, Mbnl3, Mbtd1, Mcoln2, Mecp2, Med12, Meis1, Meis2, Meox2, Mesd, Metrn, Mettl27, Mex3b, Mfge8, Mfng, Mfsd11,
Mgarp, Mgat5, MGC7817, Mgp, Mia3, Mical2, Mid2, Mindy2, Mir205hg, Mir503hg, Mkrn2os, Mkrn3, Mkx, Mllt3, Mmd, Mmp24, Mob3b, Mob3c, Mob4, Mobp, Mocs2, Mogat2, Morc4, Morn1, Mospd1,
Mospd4, Moxd1, Mpdz, Pfn2, Mplkipl1, Mppe1, Mpped1, Mpped2, Mpzl2, Mrln, Mrps6, Mrtfa, Msantd1, Msh5, Mss51, Msx2, Mt1, Mtarc2, Mtm1, Mtnr1b, Muc1, Muc13, Mvb12b, Mybpc2, Mycl,
Myh9, Myl6b, Mymx, Myo10, Myo15a, Myo1e, Myo5a, Myo5c, Myocd, Myrfl, Naglu, Nags, Naip5, Nanos1, Nanp, Narf, Nav1, Nbea, Ncf2, Nck2, Ncoa6, Ndfip2, Ndrg4, Ndufaf5, Neat1,
Nedd4l, Nedd9, Nefl, Nek5, Neurod1, Neurod5, Nfe2l3, Nfib, Nfix, Nhlrc2, Nhs, Nid1, Ninl, Nkain3, Nkd2, Nkx2-3, Nkx2-6, Nkx6-2, Nlgn3, Nlk, Nlrc4, Nlrp1c-ps, Nme2, Nmnat2, Nod2,
Nol3, Notch4, Npb, Npy, Nr2f1, Nr3c2, Nr4a1, Nr4a2, Nr6a1, Nrarp, Nrcam, Nrep, Hrg, Nrk, Nrp2, Nrsn1, Nsd3, Nsfl1c, Nsg2, Nsl1, Nsmf, Nt5dc3, Nt5e, Ntrk2, Nudt4,
Nudt7, Numa1, Numbl, Nup62cl, Nxn, Nxnl2, Nxpe4, Nxph3, Obsl1, Ocrl, ODZ3, Ogt, Olfml2a, Olfml3, Olig1, Olig3, Onecut1, Onecut2, Ophn1, Opn3, Or12e10, Or13a24, Or13g1, Or2a5, Or4c108,
Or4c10b, Or4d5, Or4e5, Or4p23, Or4q3, Or51k7, Or52a5, Or5d40, Or5p58, Or5p60, Or5p69, Or5w20, Or5w22, Or6c5c, Or6n2, Or6p1, Or7a41, Or8b37, Or8b8, Or8d2b, Osbpl11, Osbpl3, Otud7a, Otx2, Otx2os1,
Ovgp1, P2rx4, P2ry12, Pabir1, Pacsin3, Padi4, Paip1, Pak1ip1, Pakap, Papolg, Paqr8, Parm1, Parp11, Parp14, Parp3, Parp4, Patj, Pbxip1, Pcdh19, Pcdh20, Pcdh8, Pcdhga3, Pcdhgc5, Pclo, Pcmt1,
Pcnt, Pcx, Pcyox1l, Pde1c, Pde4d, Pde4dip, Pde8b, Pdha1, Pdhx, Pdlim2, Pdpk1, Pdzrn3, Pdzrn4, Peg12, Peli1, Penk, Pepf, Per2, Pfkfb2, Pgap6, Pgc, Pgm2, Pgm5, Phactr1, Phaf1,
Phc2, Phex, Phf21b, Phka2, Phlda1, Phlpp1, Phtf1os, Pianp, Pid1, Pign, Pigs, Pik3cb, Pik3r1, Pink1, Pip4k2a, Pip5k1a, Pitpna, Pkib, Pknox2, Pla2g4c, Pla2g7, Pla2r1, Plaat3, Platr9, Plb1,
Plcd4, Plekhg1, Plekhg3, Plekhg5, Plekhh3, Plekhn1, Plin2, Pllp, Plp1, Plpp3, Plpp6, Plppr4, Pls1, Plscr1, Plscr2, Plxnb3, Plxnc1, Pnlip, Pnma8b, Pnpla3, Pnpla5, Pnrc1, Poc1b, Podxl, Podxl2,
Polr3gl, Pom121l2, Popdc1, Pou3f2, Pou4f2, Ppara, Ppef2, Ppfibp1, Ppic, Ppm1e, Ppm1l, Ppme1, Ppnr, Ppp1r12b, Ppp1r14d, Ppp1r16b, Ppp1r3b, Ppp1r3c, Ppp1r3g, Ppp1r42, Ppp3r2, Ppp4r4, Ppt2, Prag1, Prdm13,
Prdm8, Prelid2, Prex1, Mbp, Prg4, Prickle1, Prickle2, Prkar2a, Prkch, Prkg2, Prmt2, Prmt8, Prnd, Prnp, Proca1, Prok1, Prokr1, Prox1, Prr14l, Prr15, Prr18, Prr33, Prss16, Prss56, Prtg,
Prxl2a, Ptafr, Ptbp2, Ptbp3, Pter, Ptger2, Ptgr3, Ptgs2, Ptn, Ptpn14, Ptpra, Ptprd, Ptprt, Ptprz1, Pxk, Pxmp2, Pxylp1, Tns1, Pygo1, Rab11fip1, Rab11fip3, Rab11fip5, Rab18, Rab27a, Rab29,
Rab30, Rab37, Rab39a, Rab3il1, Rab6b, Rabgap1l, Rac3, Rai14, Ramp1, Rapgef5, Rasa2, Rasgrf1, Rasgrp1, Rasgrp4, Rasl11b, Rb1, Rbks, Rbl1, Rbm24, Rbm44, Rbp1, Rcn1, Rcan2, Rcbtb2, Rcor1,
Rdh5, Reck, Rell1, Rep15, Rerg, Retnlg, Retreg1, Rexo5, Rflnb, Rfng, Rfx2, Rfx3, Rfx8, Rgma, Rgmb, Rgs7bp, Rgs8, Rhcg, Rhob, Rhox6, Rhox8, Rigi, Rims1, Rin3, Ripk2,
Ripk4, Rnase12, Rnase2b, Rnd2, Rnf122, Rnf135, Rnf152, Rnf180, Rnf183, Rnf227, Rnf24, Rnf43, Rnf7, Rnft2, Robo1, Rom1, Ror1, RP23-195K8.6, RP23-433P19.11, Rpl10a-ps2, Rps19-ps13, Rps6ka2, Rragd, Rrm2b, Rsph10b,
Rsph9, Rtbdn, Runx1, S100a16, S100a5, Saa2, Saa3, Sack1e, Sall3, Sapcd1, Satb2, Sbf2, Sbk1, Sbspon, Sccpdh, Scd3, Scgb3a2, Scmh1, Scn4b, Scn9a, Scube2, Sdc2, Sdccag8, Tdh, Sec14l1,
Secisbp2l, Sel1l3, Selenop, Sema3e, Sema6a, Senp7, Sephs1, Serinc5, Serpina1a, Serpina1c, Serpina3f, Serpinb1a, Serpinb1b, Serpinb1c, Serpine2, Sertad2, Sesn3, Setbp1, Aig1, Sf3b1, Sfrp2, Sftpd, Sfxn4, Sgcb, Sgce,
Sgcz, Sgo2a, Sgpp1, Sh2d4b, Sh3bgrl, Sh3pxd2b, Sh3rf1, Shb, She, Shisa3, Shroom3, Shtn1, Sipa1l1, Six5, Skap1, Slc11a2, Slc12a6, Slc15a2, Slc16a9, Slc17a5, Slc1a4, Slc22a13, Slc22a13b, Slc22a15, Slc22a17,
Slc22a23, Slc22a5, Slc24a5, Slc25a18, Slc25a2, Slc25a20, Slc25a26, Slc25a30, Slc25a4, Slc25a41, Slc25a43, Slc25a51, Slc26a10, Slc29a1, Slc2a1, Slc2a3, Slc2a4, Slc2a5, Slc30a2, Slc31a1, Slc34a3, Slc35d2, Slc35d3, Slc35f1, Slc35f3,
Slc35g1, Slc36a1, Slc36a3, Slc37a4, Sat2, Slc38a3, Slc40a1, Slc44a1, Slc45a2, Slc45a3, Slc4a2, Slc50a1, Slc5a3, Slc6a11, Slc6a14, Slc6a17, Slc6a3, Slc6a4, Slc9a6, Slc9a7, Slc9a9, Slc9d1, Slco2b1, Slit2, Slit3,
Slmap, Sltm, Smad3, Smad7, Smg7, Smim45, Sms, Smtnl2, Snap91, Sntb2, Sntg2, Snx1, Snx10, Snx19, Snx21, Snx25, Snx29, Sobp, Sorbs1, Sorcs2, Sorl1, Sos1, Sostdc1, Sox11, Sox13,
Sox21, Sox6, Sp8, Spaca7, Spag4, Spag6, Spata31d1e, Spats2l, Spg11, Sphkap, Spink1, Spint1, Spmap1, Spmip4, Sppl2a, Spred1, Spsb2, Spsb4, Sptlc1, Sptlc2, Src, Srgap1, Srgap3, Srpra, Srrm4,
Ssh2, Sstr2, Ssty2, St3gal1, St3gal6, St6gal1, St6galnac2, St8sia1, St8sia5, St8sia6, Stac, Stambpl1, Star, Stard13, Stard8, Stard9, Stat1, Stat3, Stat5b, Stc2, Stra6l, Stx3, Stxbp4, Suox, Susd1,
Susd2, Svet1, Syap1, Syde2, Syne2, Synj2, Synm, Synpo2l, Synrg, Taar7f, Tacc1, Taf1b, Tank, Tbc1d16, Tbc1d2, Tbc1d8, Tbc1d9b, Tbccd1, Tbx2, Tbx3, Tbx4, Tbx6, Tcaf1, Tceal8, Tceanc2,
Tcf20, Tcim, Tcn2, Tdrd5, Tdrd7, Tdrp, Tead1, Tenm4, Terf2, Tesk2, Tet2, Tet3, Tex13b, Tex26, Tfap2a, Tfap2c, Tfap2d, Tfcp2l1, Tfpi, Tgfa, Tgfb2, Tgfbr1, Tgm3, Thbd, Them5,
Tiam1, Tiam2, Tie1, Tigar, Timp4, Tjap1, Tlcd2, Tlcd5, Tle1, Tle6, Tlnrd1, Tlr2, Tm6sf1, Tmbim1, Tmc8, Tmeff2, Tmem106a, Tmem130, Tmem131l, Tmem144, Tmem200a, Tmem218, Tmem243, Tmem25, Tmem273,
Tmem33, Tmem44, Tmem47, Tmem50b, Tmem51, Tmem51os1, Tmem64, Tmem80, Tmem82, Tmod4, Tmprss5, Tmsb4x, Tmt1b, Tnfaip8, Tnfrsf19, Tnfsf18, Tnip1, Tnrc6c, Tox3, Tpd52, Tph1, Tppp, Tppp3, Trak1, Trak2,
Trf, Trib2, Trib3, Trim23, Trim36, Trim61, Trim65, Trim68, Trip11, Trp53inp1, Trp53inp2, Trp53rkb, Trpa1, Trpv4, Tsc1, Tsc22d3, Tshz1, Ttbk2, Ttc12, Ttc28, Ttc7, Ttc9, Ttc9b, Ttll7, Tubgcp5,
Tulp3, Twf1, Txlnb, Txn1, Txndc12, Txndc2, Tyw3, Uba2, Uba3, Ubald2, Ube2a, Ube2u, Uchl1, Ugdh, Uggt1, Uhrf2, Ulk1, Ulk3, Unc13b, Unc79, Unc93b1, Uprt, Uroc1, Usp43, Usp49,
Usp9x, V1RD2, Vamp2, Vash1, Vax1, Vcan, Vegfa, Vegfb, Vegfc, Vezf1, Vgll2, Vim, Vps35l, Vps54, Vta1, Vti1a, Vwa7, Wdr17, Wif1, Wipf1, Wnt5a, Wscd1, Wwp1, Xpnpep2, Yes1,
Yipf4, Yod1, Ypel2, Ypel5, Zbed3, Zbtb10, Zbtb18, Zbtb33, Zbtb4, Zbtb44, Zbtb46, Zc3hav1, Zcchc13, Zdhhc13, Zdhhc14, Zfand4, Zfhx2, Zfhx3, Zfp202, Zfp24, Zfp251, Zfp282, Zfp30, Zfp334, Zfp354c

Gene list: SOX2-19796622
Study: PMID:19796622
